Relations of Homo sapiens IL2 in MSigDB transcription factor motif sets, through Pathway Commons

IL2 has its expression controlled by CEBPA; ELF1; ETS2; HSF1; HSF2; LEF1; PAX4; PITX2; POU3F1; ZEB1.